GO term: rod photoreceptor phosphodiesterase 6 complex
Species: Homo sapiens
Database: Gene Ontology annotations
Description: A heterotetrameric cGMP phosphodiesterase complex found in the disc membranes of rod photoreceptor outer segments. It consists of two catalytic subunits, PDE6A and PDE6B, and two inhibitory gamma-subunits, PDE6G. In response to activation by transducin, the complex hydrolyzes cyclic GMP, thereby mediating the light-induced closure of cGMP-gated ion channels during rod phototransduction.
Identifier: GO:7770030
Synonyms: rod PDE6 complex; rod photoreceptor PDE6 complex
Parent terms: is a membrane protein complex; part of rod photoreceptor disc membrane
Aspect: cellular component
Evidence codes: IDA direct assay; ISS sequence or structural similarity

Genes annotated directly (3):
- PDE6B (phosphodiesterase 6B): part of, IDA PMID:20940301
- PDE6G (phosphodiesterase 6G): part of, ISS
- PDE6A (phosphodiesterase 6A): part of, IDA PMID:20940301
